Organism: Homo sapiens
Source: Harmonizome dataset GO Molecular Function Annotations
Set type: molecular function
Association: gene-molecular function associations from curated gene annotations
Measurement: association by literature curation

Genes (11):
- AQP1 (aquaporin 1 (Colton blood group))
- AQP10 (aquaporin 10)
- AQP2 (aquaporin 2)
- AQP3 (aquaporin 3 (Gill blood group))
- AQP4 (aquaporin 4)
- AQP5 (aquaporin 5)
- AQP6 (aquaporin 6)
- AQP7 (aquaporin 7)
- AQP8 (aquaporin 8)
- AQP9 (aquaporin 9)
- MIP (major intrinsic protein of lens fiber)

Set: glycerol transmembrane transporter activity
Catalysis of the transfer of glycerol from one side of the membrane to the other. Glycerol is 1,2,3-propanetriol, a sweet, hygroscopic, viscous liquid, widely distributed in nature as a constituent of many lipids. (Gene Ontology, GO_0015168)
Link: http://amigo.geneontology.org/amigo/term/GO:0015168
